Set: GOBP_POSITIVE_REGULATION_OF_LIPID_CATABOLIC_PROCESS
Species: Homo sapiens
Database: MSigDB 2026.2.Hs, GO biological process
Description: positive regulation of lipid catabolic process
Exact source: GO:0050996

Members (28):
- ABHD5 (abhydrolase domain containing 5, lysophosphatidic acid acyltransferase)
- ADIPOQ (adiponectin, C1Q and collagen domain containing)
- ANGPTL3 (angiopoietin like 3)
- ENPP7 (ectonucleotide pyrophosphatase/phosphodiesterase 7)
- PRKCD (protein kinase C delta)
- PNPLA2 (patatin like domain 2, triacylglycerol lipase)
- TWIST1 (twist family bHLH transcription factor 1)
- CPT1A (carnitine palmitoyltransferase 1A)
- PPARA (peroxisome proliferator activated receptor alpha)
- ADORA1 (adenosine A1 receptor)
- ADRB3 (adrenoceptor beta 3)
- APOA2 (apolipoprotein A2)
- SCT (secretin)
- ADIPOR1 (adiponectin receptor 1)
- ABCD1 (ATP binding cassette subfamily D member 1)
- AKT2 (AKT serine/threonine kinase 2)
- CLSTN3 (calsyntenin 3)
- PRKACA (protein kinase cAMP-activated catalytic subunit alpha)
- ABCD2 (ATP binding cassette subfamily D member 2)
- IRS1 (insulin receptor substrate 1)
- DAGLB (diacylglycerol lipase beta)
- APOA4 (apolipoprotein A4)
- APOA5 (apolipoprotein A5)
- MTLN (mitoregulin)
- IRS2 (insulin receptor substrate 2)
- APOC2 (apolipoprotein C2)
- PLIN5 (perilipin 5)
- IL1B (interleukin 1 beta)
